Phenotype: muscle cell of abdominal 1 ventral acute muscle 3
Species: Drosophila melanogaster
Database: FlyBase phenotype annotations (phenotypic class, or the anatomical structure affected)
Description: Any muscle cell (FBbt:00005074) that is part of some abdominal 1 ventral acute muscle 3 (FBbt:00058469).
Identifier: FBbt:00000646
Synonyms: A1 VA3 cell
Parent terms: is a muscle cell of ventral acute muscle 3; is a abdominal 1 ventral acute muscle cell; part of abdominal 1 ventral acute muscle 3

Genes whose perturbation gives this phenotype (3):
- Dr (Drop): Dr<Δ68> PMID:9486795
- LanA (Laminin A): LanA<9-32> (embryonic stage) PMID:7781902
- numb (numb): numb<1> PMID:9428422
